Gene list: MCM4
Organism: Saccharomyces cerevisiae
Source: YeastEnrichr library PPI Hubs BioGRID 2018
Set type: interaction partners of the named gene

Genes (89):
- ATG1 (serine/threonine protein kinase ATG1)
- POL2 (DNA polymerase epsilon catalytic subunit)
- HTA1 (histone H2A)
- TAH11 (Tah11p)
- MET30 (ubiquitin-binding SDF ubiquitin ligase complex subunit MET30)
- MRC1 (chromatin-modulating protein MRC1)
- TOF1 (Tof1p)
- ARP2 (actin-related protein 2)
- RVB2 (RuvB family ATP-dependent DNA helicase reptin)
- IME2 (protein kinase IME2)
- HHF2 (histone H4)
- PGK1 (phosphoglycerate kinase)
- MCM5 (MCM DNA helicase complex subunit MCM5)
- CDC19 (pyruvate kinase CDC19)
- SAN1 (ubiquitin-protein ligase SAN1)
- HHF1 (histone H4)
- CDC45 (DNA replication initiation factor CDC45)
- RVB1 (RuvB family ATP-dependent DNA helicase pontin)
- MCM7 (DNA replication licensing factor MCM7)
- GPM1 (phosphoglycerate mutase GPM1)
- POB3 (FACT complex subunit POB3)
- CMR1 (Cmr1p)
- SSB2 (Hsp70 family ATPase SSB2)
- SKY1 (serine/threonine protein kinase SKY1)
- CCR4 (CCR4-NOT core exoribonuclease subunit CCR4)
- HTB1 (histone H2B)
- POL12 (DNA-directed DNA polymerase alpha subunit POL12)
- SLD2 (Sld2p)
- CRM1 (exportin CRM1)
- MCMBP
- HRT1 (SCF ubiquitin ligase complex subunit HRT1)
- YTA7 (chromatin segregase YTA7)
- SLD3 (Sld3p)
- DEF1 (DNA damage-responsive RNA polymerase-degradation factor DEF1)
- RPL21A (60S ribosomal protein eL21 RPL21A)
- PSF3 (DNA replication protein PSF3)
- ORC1 (origin recognition complex subunit 1)
- HSP104 (chaperone ATPase HSP104)
- MCM3 (MCM DNA helicase complex subunit MCM3)
- DBF4 (protein serine/threonine kinase activating protein DBF4)
- ISW1 (chromatin-remodeling ATPase ISW1)
- CSM3 (Csm3p)
- PSA1 (mannose-1-phosphate guanylyltransferase)
- ADH1 (alcohol dehydrogenase ADH1)
- DHH1 (DExD/H-box ATP-dependent RNA helicase DHH1)
- MCM6 (MCM DNA helicase complex subunit MCM6)
- MCM2 (MCM DNA helicase complex subunit MCM2)
- CDC7 (serine/threonine protein kinase CDC7)
- PDC1 (indolepyruvate decarboxylase 1)
- PRI1 (DNA primase subunit PRI1)
- SPB4 (ATP-dependent RNA helicase SPB4)
- HHT1 (histone H3)
- PMP1 (proteolipid ATPase)
- TIF4631 (translation initiation factor eIF4G)
- MPT5 (Mpt5p)
- PFK2 (6-phosphofructokinase subunit beta)
- YEF3 (translation elongation factor EF-3)
- PHO85 (cyclin-dependent serine/threonine-protein kinase PHO85)
- HTA2 (histone H2A)
- YCK1 (serine/threonine protein kinase YCK1)
- MCM4 (MCM DNA helicase complex subunit MCM4)
- POL1 (DNA-directed DNA polymerase alpha catalytic subunit POL1)
- PUF2 (Puf2p)
- MRK1 (putative serine/threonine protein kinase MRK1)
- PSF1 (DNA replication protein PSF1)
- ENO2 (phosphopyruvate hydratase ENO2)
- RPS5 (40S ribosomal protein uS7 RPS5)
- DIA2 (DNA-binding SCF ubiquitin ligase subunit DIA2)
- RTK1 (putative serine/threonine protein kinase RTK1)
- PRI2 (DNA primase subunit PRI2)
- SSA2 (Hsp70 family chaperone SSA2)
- CTF4 (chromatin-binding protein CTF4)
- TOP1 (DNA topoisomerase 1)
- IPI3 (chromatin-binding/pre-rRNA-processing protein IPI3)
- MLP1 (Mlp1p)
- PSF2 (DNA replication protein PSF2)
- MCM10 (Mcm10p)
- ESP1 (separase)
- HTB2 (histone H2B)
- SSB1 (Hsp70 family ATPase SSB1)
- CSE4 (centromeric DNA-binding histone H3-like protein CSE4)
- SPT16 (chromatin-remodeling protein SPT16)
- HHT2 (histone H3)
- HOG1 (mitogen-activated protein kinase HOG1)
- VAM6 (Vam6p)
- SLD5 (DNA replication protein SLD5)
- TPK1 (cAMP-dependent protein kinase catalytic subunit TPK1)
- MMS22 (Mms22p)
- SPT10 (Spt10p)
